# regulation of renal sodium excretion

Organism: Sus scrofa
Source: Gene Ontology annotations
Aspect: biological process
Evidence codes: IEA electronic annotation

Any process that modulates the amount of sodium excreted in urine over a unit of time.

Genes annotated directly (1):
- CORIN (corin, serine peptidase): involved in, IEA

Identifier: GO:0035813
Parent terms: is a regulation of excretion; is a regulation of renal system process
Regulates: regulates renal sodium excretion
